# phospholipase inhibitor activity

Organism: Homo sapiens
Source: Gene Ontology annotations
Aspect: molecular function
Evidence codes: IBA biological aspect of ancestor; IDA direct assay; IEA electronic annotation; NAS non-traceable author statement; TAS traceable author statement

Binds to and stops, prevents or reduces the activity of a phospholipase, an enzyme that catalyzes of the hydrolysis of a phospholipid.

Genes annotated directly (6):
- ANGPTL3 (angiopoietin like 3): enables, IDA PMID:17110602; IBA; IEA
- ANXA4 (annexin A4): enables, NAS PMID:2970257
- ANXA5 (annexin A5): enables, TAS PMID:2967495
- APOC1 (apolipoprotein C1): enables, IDA PMID:2302419; IBA
- PDC (phosducin): enables, TAS PMID:7961975
- SNCB (synuclein beta): enables, TAS PMID:9806846

Genes annotated directly: enables, IEA (5):
- ANXA1 (annexin A1)
- ANXA2 (annexin A2)
- ANXA2P2 (annexin A2 pseudogene 2)
- ANXA3 (annexin A3)
- PINLYP (phospholipase A2 inhibitor and LY6/PLAUR domain containing)

Further genes annotated to more specific terms (2):
ANXA8, PLA2R1

Identifier: GO:0004859
Parent terms: is a lipase inhibitor activity
Child terms with annotated genes: phospholipase A2 inhibitor activity (5)
